signaling receptor complex adaptor activity (GO:0030159)
Homo sapiens, miEAA, GO Annotations indirect mature

microRNAs (636):
hsa-miR-4753-3p, hsa-miR-26b-3p, hsa-miR-6165, hsa-miR-98-3p, hsa-miR-4505, hsa-miR-122b-5p, hsa-miR-132-3p, hsa-miR-548h-3p, hsa-miR-4423-5p, hsa-miR-361-5p, hsa-miR-4468, hsa-miR-887-3p, hsa-miR-940, hsa-miR-1284, hsa-miR-578, hsa-miR-633, hsa-miR-3202, hsa-miR-4488, hsa-miR-3919, hsa-miR-541-5p, hsa-miR-3190-3p, hsa-miR-3646, hsa-miR-892c-3p, hsa-miR-20a-5p, hsa-miR-3914,
hsa-miR-487b-3p, hsa-miR-656-5p, hsa-miR-4436a, hsa-miR-4295, hsa-miR-8065, hsa-miR-548aj-5p, hsa-miR-6780b-3p, hsa-miR-4731-5p, hsa-miR-155-5p, hsa-miR-4449, hsa-miR-493-3p, hsa-miR-486-5p, hsa-miR-548d-3p, hsa-miR-4778-3p, hsa-miR-615-3p, hsa-miR-302b-3p, hsa-miR-6838-3p, hsa-miR-143-5p, hsa-miR-650, hsa-miR-4793-3p, hsa-miR-3135b, hsa-miR-1296-3p, hsa-miR-302b-5p, hsa-miR-6843-3p, hsa-miR-651-3p,
hsa-miR-6506-5p, hsa-miR-6876-5p, hsa-miR-4533, hsa-miR-130a-3p, hsa-miR-6751-3p, hsa-miR-520e-3p, hsa-miR-3150a-3p, hsa-miR-548aw, hsa-miR-5197-3p, hsa-miR-629-3p, hsa-miR-8082, hsa-miR-6808-5p, hsa-miR-6734-3p, hsa-miR-4717-5p, hsa-miR-4700-3p, hsa-miR-7159-5p, hsa-miR-4469, hsa-miR-320a-3p, hsa-miR-5194, hsa-miR-4520-3p, hsa-miR-152-3p, hsa-miR-589-3p, hsa-miR-6805-5p, hsa-miR-331-3p, hsa-miR-4722-3p,
hsa-miR-4277, hsa-let-7e-5p, hsa-miR-6501-3p, hsa-miR-92b-3p, hsa-miR-6875-3p, hsa-miR-363-5p, hsa-miR-520b-3p, hsa-miR-1913, hsa-miR-6125, hsa-miR-126-3p, hsa-miR-942-5p, hsa-miR-5011-5p, hsa-miR-4668-5p, hsa-miR-4435, hsa-let-7b-3p, hsa-miR-744-5p, hsa-miR-2053, hsa-miR-2392, hsa-miR-508-5p, hsa-miR-4257, hsa-miR-144-3p, hsa-miR-7703, hsa-miR-6826-3p, hsa-miR-6778-3p, hsa-miR-495-3p,
hsa-miR-4707-3p, hsa-miR-6832-3p, hsa-miR-7-5p, hsa-miR-377-5p, hsa-miR-4253, hsa-miR-17-5p, hsa-miR-3926, hsa-miR-6895-3p, hsa-miR-3672, hsa-miR-1227-3p, hsa-miR-6823-3p, hsa-miR-1914-5p, hsa-miR-429, hsa-miR-362-3p, hsa-miR-6889-5p, hsa-miR-6846-5p, hsa-miR-1234-3p, hsa-miR-204-5p, hsa-miR-4755-5p, hsa-miR-665, hsa-miR-1237-3p, hsa-miR-4755-3p, hsa-miR-6790-3p, hsa-miR-1295b-3p, hsa-miR-4252,
hsa-miR-6720-5p, hsa-miR-6090, hsa-miR-32-5p, hsa-miR-3611, hsa-miR-4284, hsa-miR-6893-5p, hsa-miR-6752-3p, hsa-miR-122-5p, hsa-miR-4644, hsa-miR-3064-5p, hsa-miR-6511a-5p, hsa-miR-183-5p, hsa-miR-190a-3p, hsa-miR-92a-2-5p, hsa-miR-874-5p, hsa-miR-628-5p, hsa-miR-26b-5p, hsa-miR-296-5p, hsa-miR-766-5p, hsa-miR-197-3p, hsa-miR-148a-3p, hsa-let-7a-3p, hsa-miR-877-3p, hsa-miR-6873-5p, hsa-miR-302d-5p,
hsa-miR-1251-3p, hsa-miR-487a-3p, hsa-miR-4729, hsa-miR-302c-3p, hsa-miR-4326, hsa-miR-504-3p, hsa-miR-5582-3p, hsa-miR-150-5p, hsa-miR-93-3p, hsa-miR-5008-5p, hsa-miR-6769a-5p, hsa-miR-4493, hsa-miR-367-5p, hsa-miR-200c-3p, hsa-miR-6848-3p, hsa-miR-891a-5p, hsa-miR-5704, hsa-miR-6797-5p, hsa-miR-339-5p, hsa-let-7b-5p, hsa-miR-6127, hsa-miR-4772-3p, hsa-miR-5589-5p, hsa-miR-6813-5p, hsa-miR-4476,
hsa-miR-1289, hsa-miR-6766-5p, hsa-miR-4766-3p, hsa-miR-378a-5p, hsa-miR-4433a-3p, hsa-miR-6729-3p, hsa-miR-3912-5p, hsa-miR-130b-3p, hsa-miR-3714, hsa-miR-4313, hsa-miR-6807-5p, hsa-miR-5692a, hsa-miR-3688-3p, hsa-miR-205-5p, hsa-miR-891a-3p, hsa-miR-623, hsa-miR-384, hsa-miR-4327, hsa-miR-6821-3p, hsa-miR-3689b-3p, hsa-miR-520c-3p, hsa-miR-124-3p, hsa-miR-6730-5p, hsa-miR-4676-3p, hsa-miR-7114-5p,
hsa-miR-485-5p, hsa-miR-129-5p, hsa-miR-6883-5p, hsa-miR-6745, hsa-miR-548a-3p, hsa-miR-5192, hsa-miR-9-5p, hsa-miR-5006-3p, hsa-miR-1248, hsa-miR-7974, hsa-miR-3200-5p, hsa-miR-5683, hsa-miR-3116, hsa-miR-1255a, hsa-miR-4742-3p, hsa-miR-6756-3p, hsa-miR-548s, hsa-miR-323a-5p, hsa-miR-301a-3p, hsa-miR-4279, hsa-miR-548z, hsa-miR-6763-5p, hsa-miR-3180-3p, hsa-miR-4777-3p, hsa-miR-320c,
hsa-miR-298, hsa-miR-6756-5p, hsa-miR-6827-5p, hsa-miR-6504-5p, hsa-miR-4715-3p, hsa-miR-1225-5p, hsa-miR-1304-3p, hsa-miR-4704-5p, hsa-miR-1249-5p, hsa-miR-5587-3p, hsa-miR-6762-5p, hsa-miR-6516-5p, hsa-miR-15a-5p, hsa-miR-372-3p, hsa-miR-3613-3p, hsa-miR-1199-5p, hsa-miR-548ac, hsa-miR-1324, hsa-miR-141-5p, hsa-miR-4745-5p, hsa-miR-24-3p, hsa-miR-651-5p, hsa-miR-496, hsa-miR-3664-5p, hsa-miR-6720-3p,
hsa-miR-6799-5p, hsa-miR-6868-3p, hsa-miR-3943, hsa-miR-1-3p, hsa-miR-3138, hsa-miR-5692b, hsa-miR-2114-3p, hsa-miR-329-3p, hsa-miR-3925-5p, hsa-miR-548x-5p, hsa-miR-548aa, hsa-miR-29c-3p, hsa-miR-2467-3p, hsa-miR-15b-5p, hsa-miR-3689a-3p, hsa-miR-2278, hsa-miR-188-5p, hsa-miR-4660, hsa-miR-18a-3p, hsa-miR-6866-3p, hsa-miR-181c-5p, hsa-miR-4510, hsa-miR-381-3p, hsa-miR-548t-3p, hsa-miR-302d-3p,
hsa-miR-505-3p, hsa-miR-4699-5p, hsa-miR-4261, hsa-miR-4713-3p, hsa-miR-1252-5p, hsa-miR-4645-3p, hsa-miR-215-5p, hsa-miR-3187-3p, hsa-miR-103a-3p, hsa-miR-6743-5p, hsa-miR-6780a-5p, hsa-miR-6515-5p, hsa-miR-21-5p, hsa-miR-4524a-3p, hsa-miR-4498, hsa-miR-93-5p, hsa-miR-6818-3p, hsa-miR-136-5p, hsa-miR-4797-5p, hsa-miR-8076, hsa-miR-1236-3p, hsa-miR-200a-3p, hsa-miR-6864-3p, hsa-miR-603, hsa-miR-6879-5p,
hsa-miR-6768-3p, hsa-miR-6805-3p, hsa-miR-1292-3p, hsa-miR-324-3p, hsa-miR-939-5p, hsa-miR-5787, hsa-miR-23a-3p, hsa-miR-4695-5p, hsa-miR-1307-3p, hsa-miR-450b-5p, hsa-miR-5692c, hsa-miR-101-3p, hsa-miR-744-3p, hsa-miR-145-5p, hsa-miR-489-3p, hsa-miR-2681-5p, hsa-miR-7106-5p, hsa-miR-4701-5p, hsa-miR-574-5p, hsa-miR-4688, hsa-miR-330-3p, hsa-miR-620, hsa-miR-195-5p, hsa-miR-520h, hsa-miR-762,
hsa-miR-4697-5p, hsa-miR-149-3p, hsa-miR-7157-5p, hsa-miR-4698, hsa-miR-3663-5p, hsa-miR-4722-5p, hsa-miR-1257, hsa-miR-6833-5p, hsa-miR-455-3p, hsa-miR-4768-3p, hsa-miR-373-3p, hsa-miR-125a-3p, hsa-miR-513c-5p, hsa-miR-4472, hsa-miR-7854-3p, hsa-miR-5189-5p, hsa-miR-6848-5p, hsa-miR-4779, hsa-miR-556-3p, hsa-miR-766-3p, hsa-miR-8055, hsa-miR-142-3p, hsa-miR-548p, hsa-miR-3175, hsa-miR-20b-5p,
hsa-miR-3064-3p, hsa-miR-584-3p, hsa-miR-588, hsa-miR-16-5p, hsa-miR-490-3p, hsa-miR-6086, hsa-miR-105-5p, hsa-miR-4802-5p, hsa-miR-670-5p, hsa-miR-4795-5p, hsa-miR-130b-5p, hsa-miR-488-5p, hsa-miR-5697, hsa-miR-4270, hsa-miR-6747-3p, hsa-miR-27a-3p, hsa-miR-1287-3p, hsa-miR-181c-3p, hsa-miR-5187-5p, hsa-miR-1285-3p, hsa-miR-6877-3p, hsa-miR-4780, hsa-miR-302a-3p, hsa-miR-3179, hsa-miR-4772-5p,
hsa-miR-563, hsa-miR-3940-3p, hsa-miR-8072, hsa-miR-425-5p, hsa-miR-6769b-5p, hsa-miR-5089-5p, hsa-miR-548v, hsa-miR-34a-5p, hsa-miR-6499-3p, hsa-miR-301b-3p, hsa-miR-4632-5p, hsa-miR-6862-5p, hsa-miR-212-3p, hsa-miR-605-3p, hsa-miR-1273h-5p, hsa-miR-1185-2-3p, hsa-miR-3065-5p, hsa-miR-6836-3p, hsa-miR-323b-3p, hsa-miR-4713-5p, hsa-miR-382-5p, hsa-miR-6727-3p, hsa-miR-6826-5p, hsa-miR-106a-3p, hsa-miR-106b-5p,
hsa-miR-3907, hsa-miR-889-3p, hsa-miR-6791-3p, hsa-miR-1185-1-3p, hsa-miR-3196, hsa-miR-1267, hsa-miR-185-5p, hsa-miR-6829-3p, hsa-miR-4682, hsa-miR-181a-5p, hsa-miR-454-3p, hsa-miR-4433b-3p, hsa-miR-3941, hsa-miR-5007-5p, hsa-miR-491-5p, hsa-miR-519a-3p, hsa-miR-6779-5p, hsa-miR-4480, hsa-miR-95-5p, hsa-miR-5010-5p, hsa-miR-4685-3p, hsa-miR-4492, hsa-miR-656-3p, hsa-let-7f-2-3p, hsa-miR-6134,
hsa-miR-6512-3p, hsa-miR-512-3p, hsa-miR-6885-3p, hsa-miR-6870-3p, hsa-miR-519d-3p, hsa-miR-191-5p, hsa-miR-181d-5p, hsa-miR-219a-2-3p, hsa-miR-484, hsa-miR-548bb-3p, hsa-miR-5047, hsa-miR-4481, hsa-miR-6798-5p, hsa-miR-3652, hsa-miR-1910-3p, hsa-miR-648, hsa-miR-4659b-3p, hsa-miR-3944-5p, hsa-miR-1255b-5p, hsa-miR-4733-5p, hsa-miR-4534, hsa-miR-5584-3p, hsa-miR-1224-5p, hsa-miR-211-5p, hsa-miR-133a-3p,
hsa-miR-218-1-3p, hsa-miR-4447, hsa-miR-181b-5p, hsa-miR-452-5p, hsa-miR-4666a-3p, hsa-miR-6757-5p, hsa-miR-200b-3p, hsa-let-7f-1-3p, hsa-miR-6858-3p, hsa-miR-5693, hsa-miR-6133, hsa-miR-324-5p, hsa-miR-6840-3p, hsa-miR-6131, hsa-miR-6785-5p, hsa-miR-548g-5p, hsa-miR-367-3p, hsa-miR-3127-3p, hsa-miR-6871-5p, hsa-miR-619-5p, hsa-miR-4525, hsa-miR-6754-5p, hsa-miR-922, hsa-miR-612, hsa-miR-3159,
hsa-miR-1914-3p, hsa-miR-6849-3p, hsa-miR-300, hsa-miR-3666, hsa-miR-888-5p, hsa-miR-196a-5p, hsa-miR-223-5p, hsa-miR-519c-3p, hsa-miR-3180, hsa-miR-6735-5p, hsa-miR-302e, hsa-miR-4430, hsa-miR-4483, hsa-miR-1343-5p, hsa-miR-497-5p, hsa-miR-375-3p, hsa-miR-4659a-3p, hsa-miR-6501-5p, hsa-miR-4789-3p, hsa-miR-769-3p, hsa-miR-2861, hsa-miR-4436b-3p, hsa-miR-4684-3p, hsa-miR-511-3p, hsa-miR-519b-3p,
hsa-miR-576-3p, hsa-miR-6890-3p, hsa-miR-30b-3p, hsa-miR-6732-5p, hsa-miR-5580-5p, hsa-miR-6842-3p, hsa-miR-194-3p, hsa-miR-6838-5p, hsa-miR-4524b-3p, hsa-miR-5698, hsa-miR-2355-5p, hsa-miR-6825-5p, hsa-miR-3155a, hsa-miR-6793-3p, hsa-miR-6738-5p, hsa-miR-6881-3p, hsa-miR-6816-5p, hsa-miR-134-5p, hsa-miR-7107-5p, hsa-miR-335-5p, hsa-miR-4441, hsa-miR-1277-5p, hsa-miR-15a-3p, hsa-miR-6770-5p, hsa-miR-107,
hsa-miR-452-3p, hsa-miR-302a-5p, hsa-miR-4310, hsa-miR-1247-3p, hsa-miR-767-5p, hsa-miR-1287-5p, hsa-miR-3194-5p, hsa-miR-593-3p, hsa-miR-19a-3p, hsa-miR-3928-3p, hsa-miR-5688, hsa-miR-4539, hsa-miR-1277-3p, hsa-miR-548b-3p, hsa-miR-4311, hsa-miR-1468-3p, hsa-miR-362-5p, hsa-miR-3191-5p, hsa-miR-146a-5p, hsa-miR-3960, hsa-miR-5088-3p, hsa-miR-7843-5p, hsa-miR-424-5p, hsa-miR-526b-3p, hsa-miR-505-5p,
hsa-miR-23b-3p, hsa-miR-3184-5p, hsa-miR-363-3p, hsa-miR-185-3p, hsa-miR-27b-3p, hsa-miR-514b-5p, hsa-miR-548f-5p, hsa-miR-655-3p, hsa-miR-4287, hsa-miR-520d-3p, hsa-miR-6819-3p, hsa-miR-3612, hsa-miR-186-3p, hsa-miR-6867-3p, hsa-miR-1293, hsa-miR-193b-3p, hsa-miR-548e-3p, hsa-miR-4785, hsa-miR-6085, hsa-miR-6860, hsa-miR-1976, hsa-miR-3120-3p, hsa-miR-4728-5p, hsa-miR-1827, hsa-miR-4306,
hsa-miR-186-5p, hsa-miR-192-5p, hsa-miR-6884-5p, hsa-let-7d-5p, hsa-miR-1203, hsa-miR-5001-3p, hsa-miR-500b-5p, hsa-miR-4781-5p, hsa-miR-128-3p, hsa-miR-582-3p, hsa-miR-6741-3p, hsa-miR-1200, hsa-miR-4537, hsa-miR-520a-3p, hsa-miR-1301-3p, hsa-miR-6867-5p, hsa-miR-6800-5p, hsa-miR-8485, hsa-miR-7113-3p, hsa-miR-520g-3p, hsa-miR-5000-3p, hsa-miR-5690, hsa-miR-3529-3p, hsa-miR-3148, hsa-miR-6748-5p,
hsa-miR-4638-5p, hsa-miR-8089, hsa-miR-6777-5p, hsa-miR-5001-5p, hsa-miR-548ap-3p, hsa-miR-4724-5p, hsa-miR-548ar-3p, hsa-miR-486-3p, hsa-miR-500a-3p, hsa-miR-30b-5p, hsa-miR-548az-3p, hsa-miR-4467, hsa-miR-548f-3p, hsa-miR-337-5p, hsa-miR-4789-5p, hsa-miR-5580-3p, hsa-miR-6130, hsa-miR-380-5p, hsa-miR-581, hsa-miR-19b-3p, hsa-miR-6129, hsa-miR-3155b, hsa-miR-106a-5p, hsa-miR-6845-5p, hsa-miR-423-5p,
hsa-miR-582-5p, hsa-miR-432-5p, hsa-miR-224-5p, hsa-miR-92a-3p, hsa-miR-218-5p, hsa-miR-1237-5p, hsa-miR-3662, hsa-miR-3187-5p, hsa-miR-3689c, hsa-miR-25-3p, hsa-miR-5691
